Gene list: YDJ1
Organism: Saccharomyces cerevisiae
Source: Enrichr library PPI Hub Proteins
Set type: proteins that physically interact with the named protein or belong to its complex
Resource: http://amp.pharm.mssm.edu/X2K

Genes (733):
TRM3, SIS1, BNA3, ERG11, SCP160, PKH3, PST2, TRK1, PAA1, SIW14, ZEO1, PRR1, REV3, ASI3, RGA1, OXP1, ZPR1, PEX8, FOL1, RPT4, MEC1, ATP11, ILS1, SKI2, NDE2,
RRI2, BCH1, REX3, NSE4, REB1, PRO2, KTI11, COX20, HXK2, FAS2, SAP4, RVB1, GCN5, CKI1, PCL9, MLH2, MRE11, BNA2, RPT5, RRP5, MYO1, TCM62, CEM1, ARF1, CCR4,
AAP1, IRC22, ENP1, FHL1, SSK2, CYS4, KIP1, FAP1, SMC3, ATG11, NAM9, SMC1, CHS3, HSP82, BMH2, ILV6, LYS4, RPL3, STB2, SXM1, MLP1, RPB2, PBA1, NIP1, COG8,
YAT2, GDB1, YTA12, EST2, THO2, HRD3, NIF3, YEL1, EMC5, GCN1, APD1, HIR3, SEC16, LAT1, SEN1, YPT32, GCD11, IFA38, GRX1, ACT1, FAB1, RGM1, HCA4, MPD1, CKA2,
SSA1, BDS1, PUF6, ECM5, GCD10, BRR2, MEF2, PSY1, NMD2, UBX5, THR1, RAD1, PDC1, HHT1, TPS1, STE11, SRO9, TRA1, NPY1, ICT1, CDC20, FUN30, VHR1, RPD3, RTS1,
DOS2, ECM22, MLP2, SWI5, SAC3, HSP104, ISA1, PSY2, ECM10, NIP100, IKI3, MIA40, RPN1, TMA108, IRR1, CBK1, MIC19, HAP1, OLA1, GSH1, YTA6, HSP26, POT1, BMS1, RPL7A,
TUB4, TSR1, ABZ2, AVO1, SNF4, TAO3, TIF35, OSH2, AEP2, GLO2, HGH1, RSR1, RAD3, RPS20, MRP21, TRS120, SEM1, MSS4, OCA1, SND3, MCM3, LYS20, IML1, SSB1, FCY1,
ACC1, AAD14, CWH41, JJJ2, UBP2, GPD2, CIN1, COQ5, HMO1, GIP3, TAF3, MTR4, STE6, RPL15B, SRP72, BBC1, MRPS28, DSL1, GET1, RPN10, CFTR, FRE7, PET9, OSM1, VOA1,
MET13, SPS1, VAM6, PIF1, RML2, PEX5, FBA1, HFD1, RRG8, SIZ1, HTZ1, ARO1, IES1, HAL9, MSN5, NUP157, PRB1, PHD1, EMI2, PPH3, VIP1, RPN14, RTS3, RBK1, CAP1,
POR2, SUI3, TEF1, MSE1, NOP14, RPG1, IDP3, MTQ2, BOS1, PEP3, MCM4, TOS3, SYG1, SRC1, EPS1, POL5, RGP1, UFD4, DLT1, PET111, ARL1, IMD3, MTG1, PPH22, TIF3,
CLU1, TPM2, FMT1, HTS1, BRE1, HTA2, RFA1, RIM15, MVP1, YCF1, NUP170, AIM41, RAD51, CRM1, SNT2, CLA4, MNN4, CDC19, RAD26, DUG2, SIN3, CYM1, NPT1, LYS12, TOF1,
KTR1, IST2, SPP1, EFT1, CEX1, ESP1, GAS5, PUS7, SHE4, ALY2, SUP45, SWR1, VPS71, MRPL40, PRP8, RNR3, CDC48, PFK26, PRS5, VID28, RIX7, KAP122, KTR3, SPO71, HFA1,
SNF1, TFC4, TOM1, TAT1, SAY1, BOI1, STE4, PRE9, SCP1, IRC19, UBP6, JLP1, TPS3, DHR2, SSA4, SST2, YRA1, SLH1, LTE1, GCD6, ADE6, PYK2, ALD6, SWC4, YPT1,
AST2, OLE1, PHO13, LSM7, NAP1, VMA2, RFC3, CSE1, PRE10, OGG1, DED1, RPL37A, RAI1, TCB3, SPT16, HIS7, JJJ3, HRQ1, RAD4, HCR1, CDC39, SNU114, BLM10, RIF1, CRN1,
RRT2, KAE1, MSS51, TIF1, VPS3, WRS1, MIS1, EAF1, RPN2, RPL15A, LSM3, YOR1, MOT1, CAR1, ORC6, TAZ1, RSC1, SWI6, GSH2, ECM2, PPR1, NEO1, DNF3, VPS35, MEK1,
RPP1, NTH2, INO80, ERP2, LSC2, RMD6, SHY1, RIM21, SSA2, SFI1, HOF1, PMD1, RRP12, STU1, GPA1, TFS1, RPL12A, BNI1, IRC20, GUT1, MSH2, DCS1, TIF34, TCB1, BUL1,
GTO1, UGA2, EAF7, PEP5, TOP1, APL5, BDP1, AGP1, MET6, RIM1, INP53, LEA1, SET2, YTA7, EAF3, NOT3, YPK1, UTP21, ATG2, SPC97, SMC2, HSP42, SOH1, DPB2, MAD1,
OM45, POL2, HRT1, STR3, VID27, CIC1, BOI2, CIN8, MYO3, HNT3, MES1, SLU7, SFB2, AIM3, CPR2, SCO2, ORC1, GCN20, SET3, ARG4, SEC28, SUP35, TKL1, UTP10, PHO80,
NEW1, DOP1, SCM3, PSK1, MET5, VTH1, FUN12, PET127, PCL7, TFB2, TIF5, RGA2, FPR3, GCD2, ERG3, UTP4, SSA3, SAC1, CAF130, COG7, SGV1, RAD33, UBA2, REV1, UFD2,
TIM44, RPT2, SOV1, MCM2, STT4, YHC1, PSY3, AKR2, NOP56, YPT53, SAW1, RPC34, YAP3, AVL9, CDC45, INP52, HAT1, SKG3, UTP22, APL1, MDM1, MRPL24, BUD6, ITC1, ADE17,
SEC8, TFC1, PRP22, SAM37, MLC1, CTF4, RIC1, CNA1, MSK1, DBP10, URC2, CHD1, IMH1, HOS4, RPS18A, SUM1, TVP38, ECM25, HEM13, APA2, VIK1, MIP6, PUT1, TUB1, FZO1,
CET1, GUP2, DMC1, SAM1, ULS1, ESF2, URA3, CAJ1, MRL1, AHA1, NTG1, NCL1, TES1, KEL3, CBF5, SRL2, ROM2, ECM29, NUP60, ATG9, SSN8, GLT1, TRF5, GCD1, ASH1,
TFA2, APC4, RTT103, IRC18, RSC4, YEF3, SPB4, BUR6, SEC31, YCS4, SHP1, USO1, CMD1, RAD5, RPS7A, ECM16, SEC18, APL3, KAP104, CYC8, SEC6, ERP5, PEX14, MOD5, RRP43,
ADY3, RCY1, MAS2, FYV8, WBP1, MSH6, CGI121, ACE2, RAD23, PRP43, TED1, FAR3, CMS1, HHF1, CDC14, PDS5, TSC11, VTH2, PHM7, ZWF1, TUB3, MHP1, UTP8, ZIP1, YJU2,
RPN3, ECM30, ACK1, YAR1, RPT6, CYR1, POL32, SER1, RPF2, RAD50, RAD24, RAT1, SWC3, ATP2, MYO2, PSK2, SNQ2, DNF2, ORC5, BNR1, TFC6, BEM2, GSY2, PDR18, SHS1,
DIA2, CAM1, ALB1, HEM14, TSL1, BPH1, GPM1, DNM1, MSM1, CLP1, MKT1, DIF1, TYW1, PMT1, WHI5, VID30, CDC21, CHL1, MFT1, UBP1, GEA1, BUD2, AI1, URA2, RPL7B,
URA7, APL6, RTS2, KOG1, SPA2, UTP20, SNT1, CCE1, IGO1, DNL4, ARC40, RNR1, PRT1, DNA2, POP2, UTP13, MSR1, SPC110, TPA1, STH1, SSE1, ENO1, HSC82, TRP3, SPO14,
ECM11, ARO80, COP1, KEL1, RPO21, ILV1, HSP78, TOP2, RKM2, BCK1, RAV1, RNR4, RNH1, MLH3, PSA1, TPK1, RPL1A, YDJ1, PFS2, UTR2, ESA1, INP54, TDH3, DPH2, EPL1,
SIR4, CTR9, TOF2, RKM1, PKC1, KIN3, IMG2, RGR1, ALD2, RKM3, MSH1, MDY2, SGT2, SNX41, KNS1, HSP150, PCI8, ALE1, IFM1, CDC4, SCC2, ISW1, LSC1, TOR1, CBR1,
RPS1A, UBX2, ATP25, DON1, RGC1, CSR2, RPL6B, CFT1
